Organism: Drosophila melanogaster
Source: Alliance of Genome Resources curated wild-type expression

Genes expressed here (5):
- NaCP60E (Na channel protein 60E): (adult stage, immunohistochemistry) PMID:12488978
- Eaat2 (Excitatory amino acid transporter 2): (adult stage, in situ reporter) PMID:21484805
- ChAT (Choline acetyltransferase): (adult stage, immunohistochemistry) PMID:11920702
- lncRNA:sphinx (long non-coding RNA:sphinx): (adult stage, in situ reporter) PMID:21541324
- Myo31DF (Myosin 31DF): (larval stage, in situ reporter) PMID:20659588

Structure: adult medial antennal lobe tract
A tract of about 200 axons that emerges from the posterior dorsomedial area of the antennal lobe (dorsomedial root), the same root as the mediolateral antennal lobe tract (mlALT) and transverse antennal lobe tract (tALT). It runs dorsoposteriorly along the posterior surface of the fan-shaped body, turns laterally in front of the protocerebral bridge, passes in front of the mushroom body calyx and terminates in the lateral horn. It contains axons of antennal lobe projection neurons, some of which terminate in the main calyx and dorsal accessory calyx (Yagi et al., 2016). It demarcates the boundaries of the lateral accessory lobe (medial region), vest (superior region), epaulette (medial region), fan-shaped body (lateral region), gorget (superior region), inferior clamp (lateral and superior-lateral regions), inferior bridge (superior-lateral region), antler (lateral region), superior clamp (posterior-superior region), mushroom body calyx (anterior region) and superior lateral protocerebrum (inferior region). It contains fibers from the BAlc (ALl1), BAlp4 (ALlv1), BAmv3 (ALad1) and DPMpm1 (DM2) lineages (Lovick et al., 2013).
Identifier: FBbt:00003985
Synonyms: AGT; antenno-glomerular tract; iACT; inner antenno-cerebral tract; inner antennocerebral tract; inner antennocommissural tract
Parent terms: is a adult antennal lobe tract; part of adult cerebral ganglion
